Organism: Mus musculus
Source: Alliance of Genome Resources disease annotations
Evidence codes: IEA electronic annotation

Associated genes (1):
- Tspan12 (tetraspanin 12): implicated via orthology, IEA based on TSPAN12 (Hsa)

Disease: exudative vitreoretinopathy 5
An exudative vitreoretinopathy that has material basis in heterozygous mutation in the TSPAN12 gene on chromosome 7q31.31.
Identifier: DOID:0111408
Synonyms: EVR5
Parent terms: is a exudative vitreoretinopathy; is a autosomal dominant disease
